microRNA set: negative regulation of angiogenesis (GO:0016525)
Species: Rattus norvegicus
Database: miEAA, GO Annotations indirect mature

microRNAs (17):
- rno-let-7i-5p
- rno-miR-1-3p
- rno-miR-132-3p
- rno-miR-133a-5p
- rno-miR-135a-5p
- rno-miR-146a-5p
- rno-miR-146b-5p
- rno-miR-190a-5p
- rno-miR-200a-3p
- rno-miR-21-5p
- rno-miR-23b-5p
- rno-miR-27a-5p
- rno-miR-27b-3p
- rno-miR-29b-3p
- rno-miR-30e-5p
- rno-miR-499-5p
- rno-miR-9a-3p
